PGM1
Homo sapiens, miEAA, NPInter mature

microRNAs (27):
hsa-miR-3147, hsa-miR-4298, hsa-miR-3185, hsa-miR-449b-3p, hsa-miR-3137, hsa-miR-3133, hsa-miR-34a-3p, hsa-miR-124-3p, hsa-miR-569, hsa-miR-4259, hsa-miR-3125, hsa-miR-4303, hsa-miR-92a-1-5p, hsa-miR-125b-1-3p, hsa-miR-519e-3p, hsa-miR-4312, hsa-miR-33a-3p, hsa-miR-506-3p, hsa-miR-449a, hsa-miR-1206, hsa-miR-409-3p, hsa-miR-33b-3p, hsa-miR-34c-3p, hsa-miR-515-3p, hsa-miR-1258,
hsa-miR-150-3p, hsa-miR-582-3p
